# TRAF3IP3

Organism: Homo sapiens
Source: miEAA, miRTarBase mature

microRNAs (1):
hsa-miR-192-5p
